# isolated microphthalmia 3

Organism: Homo sapiens
Source: GenCC gene-disease validity submissions

Genes (1):
- RAX (retina and anterior neural fold homeobox): strong (autosomal recessive, Labcorp Genetics (formerly Invitae)) PMID:9177348 PMID:14662654; definitive (autosomal recessive, G2P) PMID:14662654 PMID:18783408; strong (autosomal recessive, PanelApp Australia) PMID:14662654 PMID:18783408

Identifier: MONDO:0012604
